Compound: bromocriptine
Species: Homo sapiens
Database: Probes & Drugs

Targets (55):
- ABCB1 (ATP binding cassette subfamily B member 1): cellular pActivity 5.48
- ABCB11 (ATP binding cassette subfamily B member 11): biochemical pActivity 5.8
- ABCB1A: cellular pActivity 5.13
- ABCB1B: cellular pActivity 5.19
- ACHE (acetylcholinesterase (Yt blood group)): biochemical pActivity 5.75
- ADORA3 (adenosine A3 receptor): biochemical pActivity 5.44
- ADRA1A (adrenoceptor alpha 1A): agonist, antagonist; biochemical pActivity 7.23; cellular pActivity 6.02
- ADRA1B (adrenoceptor alpha 1B): agonist, antagonist; biochemical pActivity 8.58
- ADRA1D (adrenoceptor alpha 1D): agonist; cellular pActivity 7.67
- ADRA2A (adrenoceptor alpha 2A): agonist, antagonist; biochemical pActivity 8.15; cellular pActivity 7.82
- ADRA2B (adrenoceptor alpha 2B): agonist, antagonist; biochemical pActivity 7.2; cellular pActivity 7.63
- ADRA2C (adrenoceptor alpha 2C): agonist, antagonist; biochemical pActivity 7.6; cellular pActivity 6.7
- ADRB1 (adrenoceptor beta 1): biochemical pActivity 5.04; cellular pActivity 5.74
- ADRB2 (adrenoceptor beta 2): biochemical pActivity 5.08
- ADRB3 (adrenoceptor beta 3): biochemical pActivity 4.72
- AR (androgen receptor): biochemical pActivity 5.64
- BLM (BLM RecQ like helicase): biochemical pActivity 4.75
- CHRM1 (cholinergic receptor muscarinic 1): cellular pActivity 4.82
- CHRM2 (cholinergic receptor muscarinic 2): biochemical pActivity 4.54; cellular pActivity 4.55
- CYP3A4 (cytochrome P450 family 3 subfamily A member 4): biochemical pActivity 5.52; cellular pActivity 5.7
- DRD1 (dopamine receptor D1): biochemical pActivity 7.55
- DRD2 (dopamine receptor D2): agonist, partial agonist; biochemical pActivity 7.8; cellular pActivity 8.8
- DRD3 (dopamine receptor D3): biochemical pActivity 7.55
- DRD4 (dopamine receptor D4): biochemical pActivity 7.55
- DRD5 (dopamine receptor D5): biochemical pActivity 7.55
- ESR1 (estrogen receptor 1): biochemical pActivity 5.06
- FFP: biochemical pActivity 4.35
- GHSR (growth hormone secretagogue receptor): biochemical pActivity 4.6
- GMNN (geminin DNA replication inhibitor): biochemical pActivity 5.15
- HRH2 (histamine receptor H2): biochemical pActivity 5.77; cellular pActivity 5.67
- HTR1A (5-hydroxytryptamine receptor 1A): agonist, partial agonist; biochemical pActivity 7.9; cellular pActivity 6.14
- HTR1B (5-hydroxytryptamine receptor 1B): agonist, partial agonist; biochemical pActivity 6.5
- HTR1D (5-hydroxytryptamine receptor 1D): agonist, partial agonist; biochemical pActivity 8.0
- HTR2A (5-hydroxytryptamine receptor 2A): agonist, partial agonist; biochemical pActivity 7.0; cellular pActivity 7.72
- HTR2B (5-hydroxytryptamine receptor 2B): agonist, antagonist; biochemical pActivity 7.3; cellular pActivity 7.18
- HTR2C (5-hydroxytryptamine receptor 2C): agonist, partial agonist; biochemical pActivity 6.1; cellular pActivity 6.27
- HTR6 (5-hydroxytryptamine receptor 6): agonist, partial agonist; biochemical pActivity 7.5; cellular pActivity 7.83
- HTR7 (5-hydroxytryptamine receptor 7): agonist, antagonist; biochemical pActivity 7.65
- KDM4E (lysine demethylase 4E): biochemical pActivity 4.4
- KRAS (KRas proto-oncogene, GTPase): biochemical pActivity 4.78; cellular pActivity 4.88
- LMNA (lamin A/C): biochemical pActivity 5.05
- MAPT (microtubule associated protein tau): biochemical pActivity 5.18
- MTOR (mechanistic target of rapamycin kinase): cellular pActivity 4.73
- NFO: biochemical pActivity 5.6
- NPSR1 (neuropeptide S receptor 1): biochemical pActivity 4.9
- OPRK1 (opioid receptor kappa 1): biochemical pActivity 4.89
- OPRM1 (opioid receptor mu 1): biochemical pActivity 5.15
- PDE4D (phosphodiesterase 4D): biochemical pActivity 5.26
- PMP22 (peripheral myelin protein 22): biochemical pActivity 4.17
- PTGS1 (prostaglandin-endoperoxide synthase 1): biochemical pActivity 5.47
- PTPN11 (protein tyrosine phosphatase non-receptor type 11): biochemical pActivity 5.25
- RORC (RAR related orphan receptor C): biochemical pActivity 4.95
- SLC29A1 (solute carrier family 29 member 1 (Augustine blood group)): biochemical pActivity 4.89
- SNCA (synuclein alpha): biochemical pActivity 4.61
- TBXA2R (thromboxane A2 receptor): cellular pActivity 4.73
